Gene set: Colorectal Cancer (part 1 of 2)
Species: Homo sapiens
Database: Enrichr library DisGeNET
Set type: genes associated with a disease
Resource: https://www.disgenet.org

Genes (3297):
SEPTIN9, AADAC, AANAT, ABCA1, ABCA10, ABCA12, ABCA13, ABCA3, ABCA4, ABCA5, ABCA6, ABCA8, ABCA9, ABCB1, ABCB10, ABCB11, ABCB4, ABCB5, ABCB6, ABCC1, ABCC13, ABCC2, ABCC3, ABCC4, ABCC5,
ABCC6, ABCC8, ABCD2, ABCD3, ABCD4, ABCE1, ABCG1, ABCG2, ABI1, ABL1, ABO, ACAA1, ACACA, ACAD8, ACAP1, ACE, ACIN1, ACKR3, ACLY, ACO1, ACO2, ACSL4, ACSL5, ACTB, ACTL9,
ACTN4, ACTR2, ACVR1, ACVR2A, ADAM17, ADAM19, ADAM23, ADAM28, ADAM29, ADAM8, ADAMTS14, ADAMTS15, ADAMTS18, ADAMTS3, ADAMTS4, ADAMTS5, ADAMTS9, ADAMTSL3, ADARB2, ADCY8, ADD1, ADGRB1, ADGRE5, ADH1B, ADH1C,
ADH7, ADHFE1, ADIPOQ, ADIPOR1, ADIPOR2, ADM, ADNP, ADORA1, ADORA3, ADRA1B, ADRB2, AFAP1, AFAP1L1, AFAP1L2, AFP, AGER, AGO2, AGR2, AGTPBP1, AHR, AHSA1, AHSG, AICDA, AIM2, AIMP1,
AIMP2, AIP, AJUBA, AKAP10, AKAP12, AKAP3, AKAP4, AKAP6, AKAP9, AKR1A1, AKR1B10, AKR1C1, AKR1E2, AKR7A2, AKT1, AKT2, ALB, ALCAM, ALDH1A1, ALDH1L1, ALDH2, ALK, ALL1, ALOX12, ALOX15,
ALOX15B, ALOX5, ALPI, ALPK2, ALX3, ALX4, AMACR, AMBRA1, AMDHD2, AMELX, AMER1, AMER2, AMER3, AMPD1, AMT, AMTN, AMZ2P1, ANAPC10, ANAPC4, ANG, ANGPT1, ANGPT2, ANGPTL1, ANGPTL2, ANGPTL6,
ANIB1, ANK2, ANKRD1, ANKRD12, ANKRD36B, ANKS1B, ANO1, ANO9, ANOS1, ANP32A, ANP32B, ANTXR1, ANTXR2, ANXA1, ANXA10, ANXA5, ANXA7, AOC3, AOC4P, AP3B1, APAF1, APBA1, APBA2, APC, APC2,
APEX1, APMAP, APOB, APOBEC1, APOBEC3G, APOD, APOE, APOM, APP, APPL1, APRT, AQP5, AR, ARAP3, ARB2A, ARC, AREG, ARF6, ARFGAP1, ARFGEF1, ARHGAP24, ARHGAP30, ARHGAP35, ARHGEF1, ARHGEF10L,
ARHGEF12, ARHGEF3, ARID1A, ARID3A, ARID4A, ARID4B, ARL11, ARL4C, ARL5A, ARL6IP5, ARL6IP6, ARNT, ARR3, ARSA, ASAP1, ASAP3, ASCL2, ATAD1, ATD, ATF1, ATF2, ATF3, ATF4, ATG10, ATG12,
ATG16L1, ATG4B, ATG5, ATG7, ATM, ATN1, ATOH1, ATOH8, ATP11C, ATP5F1A, ATP5F1C, ATP5PF, ATP6AP2, ATP6V1E1, ATP7A, ATP7B, ATP8B1, ATR, ATRX, AURKA, AURKB, AURKC, AVP, AVPR1B, AXIN1,
AXIN2, AXL, B2M, B3GAT1, B4GALNT2, B4GALNT3, B4GALT1, B4GALT2, B4GALT3, BAAT, BAD, BAG1, BAG3, BAK1, BAMBI, BANP, BAX, BBC3, BCAR1, BCAS2, BCAT1, BCCIP, BCL10, BCL11B, BCL2,
BCL2A1, BCL2L1, BCL2L10, BCL2L11, BCL2L2, BCL9, BCL9L, BCR, BDNF, BECN1, BEND4, BGN, BHD, BICC1, BIN1, BIRC3, BIRC5, BIRC6, BIRC7, BLACAT1, BLM, BMAL1, BMAL2, BMF, BMI1,
BMP1, BMP2, BMP3, BMP4, BMP6, BMP7, BMPR1A, BMPR2, BNIP3, BOLL, BPIFB2, BPTF, BRAF, BRAP, BRCA1, BRCA2, BRD2, BRD4, BRD7, BRD8, BRF1, BRI3BP, BRINP1, BRIP1, BSG,
BTBD9, BTF3, BTG3, BTG4, BTLA, BTRC, BUB1, BUB1B, BUB3, C12orf76, C19orf48P, C1R, C8orf34, CA1, CA13, CA8, CA9, CABLES1, CABLES2, CABYR, CACNA1G, CACNB1, CACNB2, CACUL1, CACYBP,
CAD, CADM1, CAHM, CALB2, CALCA, CALCOCO2, CALD1, CALR, CAMSAP2, CAMTA1, CAP1, CAPN10, CAPN2, CAPN6, CARM1, CASC11, CASC2, CASC8, CASK, CASP2, CASP3, CASP6, CASP7, CASP8, CASP8AP2,
CASP9, CASR, CAST, CATSPERT, CAV1, CAV2, CAVIN1, CAVIN3, CBFA2T3, CBFB, CBLL2, CBLN2, CBR1, CBS, CBX3, CBX4, CBX5, CBX7, CBX8, CBY1, CCAR1, CCAT1, CCAT2, CCDC6, CCDC62,
CCDC88A, CCDC93, CCDC9B, CCK, CCKBR, CCL15, CCL19, CCL2, CCL20, CCL5, CCL8, CCN1, CCN2, CCN3, CCN4, CCN5, CCN6, CCNA1, CCNA2, CCNB1, CCNB3, CCNC, CCND1, CCND2, CCND2-AS1,
CCND3, CCNE1, CCNG2, CCNH, CCR1, CCR5, CCR6, CCR7, CCR9, CCS, CCT3, CCT5, CCT6A, CCT7, CD109, CD14, CD163, CD2, CD209, CD226, CD24, CD247, CD248, CD274, CD276,
CD28, CD300E, CD320, CD34, CD36, CD38, CD3E, CD40, CD40LG, CD44, CD46, CD47, CD53, CD55, CD58, CD59, CD68, CD80, CD82, CD86, CD8A, CD9, CD93, CDA, CDC14A,
CDC25A, CDC27, CDC40, CDC42, CDC42SE2, CDC7, CDCP1, CDH1, CDH10, CDH12, CDH13, CDH15, CDH17, CDH22, CDH3, CDH5, CDH7, CDHR5, CDK1, CDK19, CDK2, CDK2AP1, CDK4, CDK5RAP3, CDK8,
CDK9, CDKAL1, CDKL4, CDKL5, CDKN1A, CDKN1B, CDKN1C, CDKN2A, CDKN2B, CDKN2B-AS1, CDKN3, CDO1, CDR1-AS, CDR3, CDV3, CDX1, CDX2, CEACAM1, CEACAM3, CEACAM5, CEACAM6, CEACAM7, CEBPA-DT, CEBPB, CEBPD,
CENPA, CENPE, CENPH, CEP55, CES2, CETN1, CFAP44, CFAP44-AS1, CFAP77, CFL1, CFLAR, CFTR, CHAC2, CHAF1A, CHD4, CHD5, CHEK1, CHEK2, CHFR, CHGA, CHI3L1, CHKA, CHL1, CHPT1, CHRM3,
CHST8, CHSY3, CHUK, CIB1, CIC, CIITA, CINP, CIP2A, CISH, CITED4, CKAP4, CKB, CKS2, CLCA1, CLCA2, CLCA4, CLDN1, CLDN2, CLDN3, CLDN4, CLDN7, CLOCK, CLPTM1L, CLSTN2, CLSTN3,
CLTC, CLU, CMA1, CMPK1, CMPK2, CNKSR2, CNOT7, CNOT8, CNPPD1, CNPY2, CNR1, CNRIP1, CNTN1, CNTN4, COL11A1, COL11A2, COL12A1, COL18A1, COL2A1, COL3A1, COL4A6, COL5A2, COL6A3, COL7A1, COLCA1,
COMMD3-BMI1, COMT, COPS2, COPS5, COPS6, CORO1A, CORO1B, CORO2A, CORO2B, COX5A, COX7A2L, COX8A, CPAMD8, CPE, CPEB2, CPEB4, CPM, CPO, CPOX, CPS1-IT1, CPSF4, CPT1A, CPT2, CRABP1, CRAT,
CREB1, CREBBP, CRHR2, CRIP1, CRIP2, CRIPTO, CRISP2, CRISPLD2, CRK, CRLS1, CRNDE, CRP, CRTC3, CRY1, CRY2, CRYAB, CRYGC, CRYGEP, CRYZ, CSE1L, CSF1, CSF2, CSF3R, CSK, CSMD1,
CSMD2, CSMD3, CSNK1A1, CSNK1A1L, CSNK1D, CSNK1E, CSNK2A1, CSRNP3, CST1, CTAA1, CTAG1A, CTAG1B, CTAG2, CTBP1, CTBP1-AS, CTCF, CTHRC1, CTLA4, CTNNA1, CTNNA3, CTNNB1, CTNND1, CTNND2, CTPS2, CTSB,
CTSD, CTSH, CTSL, CTTN, CUBN, CUX1, CXADR, CXADRP1, CXCL1, CXCL10, CXCL12, CXCL14, CXCL16, CXCL5, CXCL8, CXCR2, CXCR3, CXCR4, CXCR5, CXXC1, CYB5D2, CYBRD1, CYP17A1, CYP19A1, CYP1A1,
CYP1A2, CYP1B1, CYP24A1, CYP27B1, CYP2A6, CYP2B6, CYP2C19, CYP2C9, CYP2E1, CYP2R1, CYP2S1, CYP2W1, CYP3A4, CYP3A5, CYP4F3, CYP7A1, CYREN, CYTH2, DAB1, DAB2IP, DACH1, DACT1, DACT3, DAP, DAPK1,
DCBLD1, DCC, DCHS1, DCLK1, DCN, DCTN4, DCTN6, DDIT3, DDR1, DDX1, DDX19A, DDX28, DDX3X, DDX46, DDX53, DDX56, DEAF1, DECR1, DEFA1, DEFA1B, DEFA4, DEK, DEPTOR, DES, DGKG,
DHCR7, DHDDS, DHFR, DHRS11, DHRS2, DHX16, DHX32, DIAPH1, DICER1, DIDO1, DIP2B, DIP2C, DIS3, DKK1, DKK2, DKK3, DKK4, DLC1, DLD, DLEC1, DLG3, DLGAP5, DLL4, DMBT1, DMD,
DMKN, DMRT3, DMRTA1, DNAAF4, DNAH3, DNAH8, DNAJB6, DNAJB8, DNAJC3, DNALI1, DNASE1L3, DNER, DNMT1, DNMT3A, DNMT3B, DOCK2, DOCK3, DONSON, DOT1L, DPAGT1, DPEP1, DPH1, DPP4, DPPA2, DPPA4,
DPYD, DPYSL2, DRD2, DROSHA, DSC2, DSC3, DSCAML1, DSCC1, DSEL, DSTN, DTL, DUSP1, DUSP10, DUSP21, DUSP22, DUSP4, DVL1, DVL2, DVL3, E2F1, E2F2, E2F4, E2F5, EBP, ECE1,
ECM1, ECRG4, ECT2, ECT2L, EDA, EDA2R, EDN1, EDNRB, EDRF1, EEF1A1, EEF1A2, EEF1G, EEF2, EFEMP1, EFHD1, EFNA1, EFNB1, EFNB2, EFS, EGF, EGFR, EGLN2, EGLN3, EGR1, EHMT2,
EIF2AK4, EIF3H, EIF4E, EIF4E3, EIF4EBP1, EIF4EBP2, EIF4EBP3, EIF4G1, EIF4H, EIF5A, EIF6, ELAVL2, ELFN1-AS1, ELK1, ELN, ELOA2, ELOVL5, EML2, EMX2, ENDOG, ENG, ENO1, ENOSF1, ENPP3, ENTPD5,
EP300, EPAS1, EPCAM, EPG5, EPHA1, EPHA2, EPHA3, EPHA4, EPHA6, EPHA7, EPHA8, EPHB1, EPHB2, EPHB3, EPHB4, EPHB6, EPHX1, EPS8, ERAP1, ERBB2, ERBB3, ERBB4, ERCC1, ERCC2, ERCC3,
ERCC4, ERCC5, ERCC6, EREG, ERF, ERG, ERGIC3, ERH, ERI2, ERICH1, ERVK-11, ERVK-19, ESM1, ESR1, ESR2, ESRP1, ESRP2, ESRRA, ESRRB, ETAA1, ETFDH, ETS1, ETS2, ETV4, ETV6,
EVC2, EVL, EWSR1, EXO1, EXOC4, EXTL3, EYA4, EZH2, EZR, F2R, F2RL3, F3, F5, F7, F9, FABP2, FABP6, FADD, FADS1, FADS2, FAH, FAM110B, FAM186A, FAM27E5, FAN1,
FANCA, FANCD2, FANCG, FANCM, FAP, FAS, FASN, FAT1, FAT4, FBLN2, FBN2, FBXL19-AS1, FBXL2, FBXL3, FBXO30, FBXW4, FBXW7, FCGR2A, FCGR3A, FCGR3B, FCGRT, FCN1, FCN2, FEN1, FERD3L,
FERMT2, FES, FGF13, FGF18, FGF2, FGF6, FGF7, FGF8, FGFBP1, FGFR1, FGFR2, FGFR3, FGFR4, FHIT, FHL2, FILIP1L, FITM1, FJX1, FKBP10, FLCN, FLII, FLNA, FLNC, FLT1, FLT1P1,
FLT3, FLT3LG, FLT4, FMN1, FMNL2, FMO3, FN1, FOCAD, FOLH1, FOLR1, FOLR2, FOS, FOSB, FOSL1, FOXC2, FOXE1, FOXF1, FOXF2, FOXH1, FOXK1, FOXK2, FOXL1, FOXL2, FOXM1, FOXO3,
FOXO4, FOXP3, FOXP4-AS1, FOXQ1, FOXR2, FPGS, FPR1, FRAT1, FRMD3, FRMPD2, FRY, FRZB, FSCN1, FSD1, FSD1L, FSIP1, FSTL1, FSTL5, FTH1, FTO, FUCA1, FURIN, FUT2, FUT3, FUT4,
FUT6, FUT8, FXR1, FXYD3, FZD10, FZD3, FZD4, FZD6, FZD7, FZD9, G6PD, GAB1, GAB2, GABPA, GABPB1, GABRA1, GABRA6, GADD45B, GADD45G, GAEC1, GAL, GALK1, GALM, GALNS, GALNT12,
GALNT15, GALR1, GAPDH, GAS1, GAS5, GAS7, GAST, GATA1, GATA2, GATA3, GATA4, GATA5, GATA6, GBP1, GC, GCDH, GCLC, GCLM, GCNT1, GCNT3, GCNT7, GDAP1L1, GDE1, GDF11, GDF15,
GDNF, GEM, GEN1, GFI1, GFI1B, GGH, GH1, GHET1, GHR, GHRHR, GIPC1, GIT1, GJA1, GJB2, GJC1, GJD3, GJD4, GLB1, GLI1, GLI3, GLO1, GLP1R, GLS, GLYAT, GLYR1,
GMCL2, GMDS, GNA12, GNA13, GNAS, GNB4, GNB5, GOLGA2, GOLPH3, GORASP1, GOSR1, GOT1, GOT2, GPATCH1, GPC1, GPC6, GPI, GPNMB, GPR162, GPR87, GPRC5A, GPX1, GPX2, GPX3, GPX4,
GRAP2, GRB2, GREM1, GRHL2, GRID1, GRID2, GRIK3, GRIN2A, GRM1, GRN, GRP, GSDME, GSE1, GSK3B, GSN, GSR, GSTA1, GSTK1, GSTM1, GSTM2, GSTM3, GSTO1, GSTP1, GSTT1, GSTT2,
GTF2B, GTF2H1, GTF2H5, GUCA2A, GUCA2B, GUCY1A2, GUCY2C, GYPA, GZMB, H1-4, H1-5, H19-ICR, H2AX, H2BC14, H4C1, H4C11, H4C12, H4C13, H4C14, H4C15, H4C16, H4C2, H4C3, H4C4, H4C5,
H4C6, H4C8, H4C9, HACD1, HAMP, HAPLN1, HAT1, HAVCR2, HBEGF, HCA1, HDAC1, HDAC2, HDAC7, HDAC9, HDC, HDGF, HEATR6, HELLS, HEPACAM, HERC2, HES1, HFE, HGD, HGF, HGS,
HHIP, HIC1, HIF1A, HIF1AN, HILPDA, HINT1, HIPK1, HIPK2, HIVEP3, HK3, HLA-A, HLA-B, HLA-C, HLA-DRA, HLA-DRB1, HLA-E, HLTF, HMGA1, HMGA2, HMGB1, HMGB2, HMGCR, HMGCS2, HMMR, HMOX1,
HNF1A, HNF1B, HNF4A, HNMT, HNP1, HNRNPA1, HNRNPA1P10, HNRNPU, HOMER2, HOTAIR, HOTTIP, HOXA4, HOXA5, HOXB13, HOXB3, HOXB7, HOXB9, HOXC9, HOXD1, HOXD10, HOXD8, HOXD9, HP, HPCA, HPGD,
HPGDS, HPP1, HPS1, HPS3, HPSE, HPX, HR, HRAS, HRG, HRH1, HRH4, HRK, HS3ST2, HSD11B2, HSD17B1, HSD17B13, HSD17B2, HSD17B7, HSF1, HSF4, HSP90AA1, HSP90AA2P, HSP90B2P, HSPA12A, HSPA1A,
HSPA1B, HSPA2, HSPA4, HSPA5, HSPA9, HSPB1, HSPB2, HSPB3, HSPB6, HSPE1, HSPG2, HSPH1, HTATIP2, HTC2, HTR1D, HTR3C, HTR5A, HUWE1, HYCC1, IAPP, ICA1, ICAM1, ICAM5, ICOS, ID1,
ID4, IDH1, IDH2, IDO1, IER3, IFI27, IFITM1, IFITM3, IFNA1, IFNA13, IFNA2, IFNAR1, IFNB1, IFNG, IFNGR1, IGF1, IGF1R, IGF2, IGF2BP2, IGF2BP3, IGF2R, IGFBP2, IGFBP3, IGFBP4, IGFBP7,
IGKC, IGSF1, IGSF21, IHH, IKBKB, IKBKE, IKZF1, IKZF3, IL10, IL11, IL12A, IL12B, IL13, IL15, IL16, IL17A, IL17B, IL17C, IL17D, IL17F, IL17RA, IL18, IL1A, IL1B, IL1RN,
IL2, IL21, IL22, IL22RA1, IL23A, IL23R, IL24, IL2RB, IL32, IL33, IL4, IL4R, IL6, IL6R, IL6ST, IL7, IL7R, ILK, IMMT, IMPA1, INCENP, ING1, ING2, ING4, INHBA,
INHBB, INPP1, INS, INSIG2, INSR, INSRR, INTS13, IP6K2, IQGAP1, IQUB, IRAK2, IRF1, IRF3, IRF4, IRF5, IRF7, IRS1, IRS2, IRS4, ISLR, ISX, ISYNA1, ITGA1, ITGA3, ITGA4,
ITGA5, ITGAM, ITGAV, ITGAX, ITGB1, ITGB2, ITGB3, ITGB4, ITK, ITPRID1, JAG1, JAK1, JAK2, JAKMIP1, JAKMIP2, JAZF1, JPH3, JUN, JUNB, JUND, JUP, KALRN, KAT2B, KAT5, KCNA10,
KCNB2, KCND3, KCNH1, KCNH2, KCNH4, KCNJ11, KCNK12, KCNQ1, KCNQ1OT1, KCNQ5, KCTD15, KDF1, KDM1A, KDM2A, KDM3A, KDM3B, KDM4B, KDM4C, KDM5B, KDM6A, KDM6B, KDR, KEAP1, KHDRBS1, KIDINS220,
KIF18A, KIF22, KIF23, KIF26B, KIF2A, KIF2C, KIR3DL1, KISS1, KISS1R, KIT, KITLG, KL, KLF3, KLF4, KLF5, KLF6, KLF8, KLF9, KLHL1, KLHL27, KLK1, KLK10, KLK3, KLK4, KLK6,
KLK7, KLK8, KLRC4-KLRK1, KLRK1, KMT2A, KMT2C, KPNA2, KRAS, KRT17, KRT19, KRT20, KRT23, KRT6B, KRT73, KRT8, KRTAP10-8, KSR1, L1CAM, LACTB2, LAMA1, LAMA2, LAMA5, LAMB3, LAMC1, LAMC2,
LAMP1, LARP1, LAS1L, LASP1, LATS1, LATS2, LBR, LBX1, LCK, LCN2, LCP1, LCS1, LCT, LDB1, LDHA, LDHB, LDLR, LDLRAP1, LEF1, LEMD1, LEP, LEPR, LETMD1, LGALS1, LGALS12,
LGALS3, LGALS3BP, LGALS4, LGMN, LGR4, LGR5, LGR6, LIAT1, LIFR, LIG1, LIG3, LIG4, LILRB1, LIMA1, LIMK2, LIN28A, LIN28B, LINC00312, LINC01121, LINC01133, LINC01194, LINC01475, LIPE, LITAF, LLGL1,
LMAN1, LMLN, LMNA, LMNB2, LMO1, LMO7, LMTK3, LNPEP, LNX2, LOC100507703, LOC102724560, LONP1, LONRF2, LOX, LOXL2, LPA, LPAR1, LPAR2, LPAR3, LPCAT2, LPCAT4, LPIN1, LPP, LRCH1, LRG1,
LRIG1, LRP1, LRP2, LRP5, LRP6, LRRC28, LRRC3B, LRRC4, LRRC47, LRRFIP1, LTA, LTBP4, LUM, LY96, LYAR, LYN, LYPD4, LYPD5, LYVE1, LZTS1, LZTS2, MACC1, MACF1, MACROD2, MAD1L1,
MAD2L1, MAD2L2, MAEL, MAF, MAFG, MAGEC2, MAGED2, MAGT1, MAK16, MALAT1, MANBA, MAP1B, MAP1LC3B, MAP2, MAP2K1, MAP2K2, MAP2K4, MAP2K5, MAP2K7, MAP3K11, MAP3K13, MAP3K21, MAP3K7, MAP3K8, MAP4K1,
MAP4K4, MAPK1, MAPK14, MAPK3, MAPK8, MAPK9, MAPRE1, MAPRE2, MARCKS, MARCKSL1, MARK2, MAS1, MASP1, MAU2, MAX, MBD2, MBD4, MBL2, MBNL1, MC4R, MCAT, MCC, MCF2L2, MCL1, MCM3AP,
MCPH1, MCRS1, MCTS1, MDFI, MDK, MDM2, MDM4, ME1, MECOM, MECP2, MECR, MED1, MED12, MED28, MEF2D, MEG3, MEGF8, MEIS1, MELTF, MEMO1, MEMO1P1, MET, MEX3C, MFAP3, MFAP3L
